# PD178545

Organism: Homo sapiens
Source: Probes & Drugs

Targets (8):
- PRKCA (protein kinase C alpha): biochemical pActivity 5.3
- PRKCB (protein kinase C beta): biochemical pActivity 5.3
- PRKCD (protein kinase C delta): biochemical pActivity 5.3
- PRKCE (protein kinase C epsilon): biochemical pActivity 5.3
- PRKCG (protein kinase C gamma): biochemical pActivity 5.3
- PRKCH (protein kinase C eta): biochemical pActivity 5.3
- PRKCQ (protein kinase C theta): biochemical pActivity 5.3
- PRKCZ (protein kinase C zeta): biochemical pActivity 5.3
